Organism: Gallus gallus
Source: miEAA, miRBase Cluster precursor

microRNAs (2):
- gga-mir-7482-4
- gga-mir-7482-5

microRNA set: chrZ 34395460 34410550
